Organism: Homo sapiens
Source: Harmonizome dataset DisGeNET Gene-Disease Associations
Set type: disease
Association: gene-disease associations curated from genetic association studies
Measurement: genetic association by data aggregation from genome-wide association and other genetic association studies

Genes (7):
CYGB, EPO, HBA1, HBA2, HBB, HBD, TFRC

Set: Beta Thalassemia, Heterozygous
Link: https://www.disgenet.org/browser/0/1/0/C0878520
